# Wolfram syndrome 2

Organism: Mus musculus
Source: Alliance of Genome Resources disease annotations
Evidence codes: IEA electronic annotation

An autosomal recessive neurodegenerative disorder characterized by diabetes mellitus, high frequency sensorineural hearing loss, optic atrophy or neuropathy, and defective platelet aggregation resulting in peptic ulcer bleeding. It has material basis in autosomal recessive inheritance of homozygous or compound heterozygous mutation in the CISD2 gene on chromosome 4q24.

Associated genes (1):
- Cisd2 (CDGSH iron sulfur domain 2): implicated via orthology, IEA based on CISD2 (Hsa)

Identifier: DOID:0110630
Synonyms: CISD2-RELATED CONDITION; WFS2
Parent terms: is a autosomal recessive disease; is a sensorineural hearing loss; is a Wolfram syndrome; is a mitochondrial metabolism disease; is a Premature Aging
